Cancer cell, Blood, Chronic Lymphocytic Leukemia
Homo sapiens, CellMarker 2.0

Cell Ontology: CL:0001064
Papers: Evaluation of SERS labeling of CD20 on CLL cells using optical microscopy and fluorescence flow cytometry. Nanomedicine : nanotechnology, biology, and medicine 2012 (PMID 22542823)
Tissue: Blood
Condition: Chronic Lymphocytic Leukemia

Marker genes (1):
- MS4A1 (membrane spanning 4-domains A1): reported as CD20; experiment (PMID 22542823)
